PC(20:2(11Z,14Z)/20:1(11Z))
Homo sapiens, Harmonizome dataset HMDB Metabolites of Enzymes

Link: http://www.hmdb.ca/metabolites/HMDB08341
Set type: metabolite
Association: protein-metabolite associations by manual literature curation
Measurement: association by literature curation

Genes (77):
- ABCB4 (ATP binding cassette subfamily B member 4)
- APOA5 (apolipoprotein A5)
- ARFGAP1 (ARF GTPase activating protein 1)
- ATP10A (ATPase phospholipid transporting 10A (putative))
- ATP10B (ATPase phospholipid transporting 10B (putative))
- ATP10D (ATPase phospholipid transporting 10D (putative))
- ATP11A (ATPase phospholipid transporting 11A)
- ATP11B (ATPase phospholipid transporting 11B (putative))
- ATP11C (ATPase phospholipid transporting 11C (ATP11C blood group))
- ATP8A1 (ATPase phospholipid transporting 8A1)
- ATP8A2 (ATPase phospholipid transporting 8A2)
- ATP8B1 (ATPase phospholipid transporting 8B1)
- ATP8B2 (ATPase phospholipid transporting 8B2)
- ATP8B3 (ATPase phospholipid transporting 8B3)
- ATP8B4 (ATPase phospholipid transporting 8B4 (putative))
- ATP9A (ATPase phospholipid transporting 9A)
- BDH1 (3-hydroxybutyrate dehydrogenase 1)
- CEPT1 (choline/ethanolamine phosphotransferase 1)
- CHKA (choline kinase alpha)
- CHPT1 (choline phosphotransferase 1)
- CLC (Charcot-Leyden crystal galectin)
- LCAT (lecithin-cholesterol acyltransferase)
- LPCAT1 (lysophosphatidylcholine acyltransferase 1)
- LPCAT2 (lysophosphatidylcholine acyltransferase 2)
- LPCAT3 (lysophosphatidylcholine acyltransferase 3)
- LRAT (lecithin retinol acyltransferase)
- LYPLA1 (lysophospholipase 1)
- LYPLA2 (lysophospholipase 2)
- MOGAT2 (monoacylglycerol O-acyltransferase 2)
- PCTP (phosphatidylcholine transfer protein)
- PCYT1A (phosphate cytidylyltransferase 1A, choline)
- PCYT1B (phosphate cytidylyltransferase 1B, choline)
- PEBP1 (phosphatidylethanolamine binding protein 1)
- PEBP4 (phosphatidylethanolamine binding protein 4)
- PEMT (phosphatidylethanolamine N-methyltransferase)
- PITPNA (phosphatidylinositol transfer protein alpha)
- PITPNB (phosphatidylinositol transfer protein beta)
- PITPNM1 (phosphatidylinositol transfer protein membrane associated 1)
- PITPNM2 (phosphatidylinositol transfer protein membrane associated 2)
- PITPNM3 (PITPNM family member 3)
- PLA2G10 (phospholipase A2 group X)
- PLA2G12A (phospholipase A2 group XIIA)
- PLA2G12B (phospholipase A2 group XIIB)
- PLA2G15 (phospholipase A2 group XV)
- PLA2G1B (phospholipase A2 group IB)
- PLA2G2A (phospholipase A2 group IIA)
- PLA2G2C (phospholipase A2 group IIC)
- PLA2G2D (phospholipase A2 group IID)
- PLA2G2E (phospholipase A2 group IIE)
- PLA2G2F (phospholipase A2 group IIF)
- PLA2G3 (phospholipase A2 group III)
- PLA2G4A (phospholipase A2 group IVA)
- PLA2G4B (phospholipase A2 group IVB)
- PLA2G4C (phospholipase A2 group IVC)
- PLA2G4D (phospholipase A2 group IVD)
- PLA2G4E (phospholipase A2 group IVE)
- PLA2G4F (phospholipase A2 group IVF)
- PLA2G5 (phospholipase A2 group V)
- PLA2G6 (phospholipase A2 group VI)
- PLB1 (phospholipase B1)
- PLCD3 (phospholipase C delta 3)
- PLD1 (phospholipase D1)
- PLD2 (phospholipase D2)
- PLD3 (phospholipase D family member 3)
- PLD4 (phospholipase D family member 4)
- PLD6 (phospholipase D family member 6)
- PLSCR1 (phospholipid scramblase 1)
- PLSCR2 (phospholipid scramblase 2)
- PLSCR3 (phospholipid scramblase 3)
- PLSCR4 (phospholipid scramblase 4)
- PLSCR5 (phospholipid scramblase family member 5)
- PLTP (phospholipid transfer protein)
- PNPLA6 (patatin like domain 6, lysophospholipase)
- PTDSS1 (phosphatidylserine synthase 1)
- SCGB1A1 (secretoglobin family 1A member 1)
- SGMS1 (sphingomyelin synthase 1)
- SGMS2 (sphingomyelin synthase 2)
